Organism: Homo sapiens
Source: CellMarker 2.0
Tissue: Artery
Condition: normal

Marker genes (1):
- anti‐MPO: experiment (PMID 30506885)

Cell type: Neutrophil, Artery
Cell Ontology: CL:0000775
Papers: Extracellular traps derived from macrophages, mast cells, eosinophils and neutrophils are generated in a time-dependent manner during atherothrombosis. The Journal of pathology 2019 (PMID 30506885)
